# T cell chemotaxis

Organism: Homo sapiens
Source: Gene Ontology annotations
Aspect: biological process
Evidence codes: IBA biological aspect of ancestor; IDA direct assay; IEA electronic annotation; IMP mutant phenotype; ISS sequence or structural similarity; TAS traceable author statement

The directed movement of a T cell in response to an external stimulus. A T cell is a type of lymphocyte whose defining characteristic is the expression of a T cell receptor complex.

Genes annotated directly (14):
- PIK3CD (phosphatidylinositol-4,5-bisphosphate 3-kinase catalytic subunit delta): involved in, TAS PMID:20940048
- PIK3CG (phosphatidylinositol-4,5-bisphosphate 3-kinase catalytic subunit gamma): involved in, TAS PMID:18278175
- CXCL10 (C-X-C motif chemokine ligand 10): involved in, IMP PMID:18645041
- CCL26 (C-C motif chemokine ligand 26): involved in, IDA PMID:10373330
- DEFA1 (defensin alpha 1): involved in, IDA (results in movement of CD4-positive helper T cell; part of peripheral blood mononuclear cell) PMID:17088326
- GPR183 (G protein-coupled receptor 183): involved in, ISS; IEA
- CCL3 (C-C motif chemokine ligand 3): involved in, IDA PMID:10706735
- DEFA4 (defensin alpha 4): involved in, IDA (results in movement of CD4-positive helper T cell; part of peripheral blood mononuclear cell) PMID:17088326
- SLC12A2 (solute carrier family 12 member 2): involved in, IMP (occurs in T cell; part of cellular response to chemokine) PMID:27400149
- PLEC (plectin): involved in, IEA
- CXCL11 (C-X-C motif chemokine ligand 11): involved in, IMP PMID:18645041
- CXCR3 (C-X-C motif chemokine receptor 3): involved in, IEA
- CXCL16 (C-X-C motif chemokine ligand 16): involved in, IBA
- CXCL12 (C-X-C motif chemokine ligand 12): involved in, IDA (results in movement of CD4-positive helper T cell; part of peripheral blood mononuclear cell) PMID:17088326

Further genes annotated to more specific terms (1):
- CCR2 (C-C motif chemokine receptor 2)

Identifier: GO:0010818
Synonyms: T-cell chemotaxis
Parent terms: is a lymphocyte chemotaxis; is a T cell migration
Child terms with annotated genes: T-helper 17 cell chemotaxis (1)
